Matrix metalloproteinase-15 (MMP-15)
Therapeutic Target Database, literature-reported target

Gene: MMP15
Synonyms: SMCP-2; Membrane-type-2 matrix metalloproteinase; Membrane-type matrix metalloproteinase 2; MTMMP2; MT2MMP; MT2-MMP; MT-MMP 2
Class: Peptidase
EC number: EC 3.4.24.-
Function: May activate progelatinase A. Endopeptidase that degrades various components of the extracellular matrix.

Drugs by highest clinical status
Investigative: SL422 (inhibitor)
